pyrimidine nucleoside metabolic process
Homo sapiens, Harmonizome dataset GO Biological Process Annotations 2015

The chemical reactions and pathways involving any pyrimidine nucleoside, one of a family of organic molecules consisting of a pyrimidine base covalently bonded to ribose (a ribonucleoside) or deoxyribose (a deoxyribonucleoside). (Gene Ontology, GO_0006213)

Link: http://amigo.geneontology.org/amigo/term/GO:0006213
Set type: biological process

Genes (49):
- AGXT2 (alanine--glyoxylate aminotransferase 2)
- AICDA (activation induced cytidine deaminase)
- AK3 (adenylate kinase 3)
- APOBEC1 (apolipoprotein B mRNA editing enzyme catalytic subunit 1)
- APOBEC2 (apolipoprotein B mRNA editing enzyme catalytic subunit 2)
- APOBEC3C (apolipoprotein B mRNA editing enzyme catalytic subunit 3C)
- APOBEC3F (apolipoprotein B mRNA editing enzyme catalytic subunit 3F)
- APOBEC3G (apolipoprotein B mRNA editing enzyme catalytic subunit 3G)
- APOBEC3H (apolipoprotein B mRNA editing enzyme catalytic subunit 3H)
- CAD (carbamoyl-phosphate synthetase 2, aspartate transcarbamylase, and dihydroorotase)
- CDA (cytidine deaminase)
- CMPK1 (cytidine/uridine monophosphate kinase 1)
- CTPS1 (CTP synthase 1)
- CTPS2 (CTP synthase 2)
- DCK (deoxycytidine kinase)
- DCTD (dCMP deaminase)
- DHFR2 (dihydrofolate reductase 2)
- DHODH (dihydroorotate dehydrogenase (quinone))
- DPYD (dihydropyrimidine dehydrogenase)
- DPYS (dihydropyrimidinase)
- DUT (deoxyuridine triphosphatase)
- ENTPD4 (ectonucleoside triphosphate diphosphohydrolase 4)
- ERH (ERH mRNA splicing and mitosis factor)
- NME1 (NME/NM23 nucleoside diphosphate kinase 1)
- NME3 (NME/NM23 nucleoside diphosphate kinase 3)
- NME4 (NME/NM23 nucleoside diphosphate kinase 4)
- NME5 (NME/NM23 family member 5)
- NME6 (NME/NM23 nucleoside diphosphate kinase 6)
- NME7 (NME/NM23 family member 7)
- NME8 (NME/NM23 family member 8)
- NME9 (NME/NM23 family member 9)
- NT5C (5', 3'-nucleotidase, cytosolic)
- NT5C1A (5'-nucleotidase, cytosolic IA)
- NT5C3A (5'-nucleotidase, cytosolic IIIA)
- NT5E (5'-nucleotidase ecto)
- NT5M (5',3'-nucleotidase, mitochondrial)
- RP2 (RP2 activator of ARL3 GTPase)
- TK1 (thymidine kinase 1)
- TK2 (thymidine kinase 2)
- TYMP (thymidine phosphorylase)
- TYMS (thymidylate synthetase)
- UCK1 (uridine-cytidine kinase 1)
- UCK2 (uridine-cytidine kinase 2)
- UCKL1 (uridine-cytidine kinase 1 like 1)
- UMPS (uridine monophosphate synthetase)
- UPB1 (beta-ureidopropionase 1)
- UPP1 (uridine phosphorylase 1)
- UPP2 (uridine phosphorylase 2)
- UPRT (uracil phosphoribosyltransferase homolog)
